PRDM9 (PR/SET domain 9) (part 4 of 4)
Homo sapiens, GTRD 20.06

Method: at least one ChIP-seq meta-cluster of the factor in the promoter, -1000 to +100 bp from the transcription start site

Bound genes, continued:
LINC01342, DCTN6, SEPHS1, MCIDAS, IL17REL, S1PR1, PPP3CB, AL049840.5, CUEDC1, KIFC3, MRTFA, ATP5F1A, ENSG00000249743, ATP6V0A1, IGLON5, EMBP1, RN7SL636P, CLDN15, OR4D10, SLC6A4, ENSG00000203497, SLC6A2, ENSG00000257924, POLR3G, LINC00698,
LOC400036, SEMA3D, AC002480.4, TEX10, ENSG00000279852, ENSG00000226396, RYK, GLRB, PRKAR1AP1, LOC101927358, EGFLAM, TOMM22, PCGF2, ANAPC2, AC009065.3, ARID5A, INPP4A, LIFR-AS1, CEP19, KCNC2, CACNA1F, GPM6A-AS1, TTYH3, IHH, FBXO10,
MTUS1, LIN7A, AP3S2, MDM2, LOC100418888, VTRNA2-1, AC118754.2, MMGT1, RGS9BP, RGS12, WBP1, SLC5A1, YAP1, GLUD1P2, ARHGAP9, ZDHHC4, AC091271.1, MTCH2, ABI3BP, DHX34, LETR1, BECN1, PUM1, HIVEP3, RCSD1,
EGLN2, ENSG00000231909, CENPV, ENSG00000223804, ODAD3, MIR194-2HG, USP40, ENSG00000227835, AC254629.1, ART2BP, KCNB2, TMEM183AP1, BSCL2, YPEL1, CCDC188, LOC124900270, ENSG00000247699, ARHGEF1, ENSG00000257847, LCORL, SNHG20, AC005746.2, EREG, AL449423.1, SOD2,
SNTB2, TMEM229B, PLCB3, LINC02617, ARRDC2, DNPEP, CEP131, MYSM1, TMEM218, CPM, ENSG00000261067, LAMA2, ECM1P1, MRPS17P3, LIN28B-AS1, VWA5B2, ENSG00000229046, LMOD1, AC010327.5, RALGAPA1, AC009720.1, GGPS1, TPI1, NCKAP1, RPSAP18,
ENSG00000271495, ODAD2, ZNF638, CLCN2, ENSG00000257135, ENSG00000229365, S100PBP, SETD4, CCT6P3, FXYD5, ENSG00000271040, JAKMIP2, FIZ1, GLIS1, CNGB3, HCG25, UBTD2, ZNF189, MYL6B, AP003174.1, TSC1, TESPA1, SPATA18, RN7SKP132, ENSG00000234695,
HNRNPA0, BAZ2B, ENSG00000237494, OR1F1, LINC01728, ENSG00000279739, SV2B, MTHFD2L, AC104135.1, ENSG00000253552, AC004528.1, FCHSD2, KMT5C, ENSG00000235674, ARHGAP28, WASHC4, ENSG00000237004, FHIT, HCG9, IFT38, ACTB, KCNA7, ZMIZ1, ENSG00000246263, AC007663.3,
ZBTB37, ENSG00000283251, IL6ST-DT, ANKRD26, SYTL2, ACMSD, B3GALT5, S100A13, DCTN6-DT, PLCD3, AGGF1, PLTP, RALY, POU2AF1, ENSG00000253234, STX11, ENSG00000231160, LINC02024, PTPN4, PGM1, SSBP3, MRPS15, ASPSCR1, AC104758.4, POPDC1-AS1,
MIR3156-1, ADGB-DT, MAPK9, ERF, CENPBD1P, KIF22, ENSG00000283368, ARL5A, ACTE1P, GLYR1, FDXR, NOVA2, YTHDF2, CDC50A, LINC01012, TRADD, BTNL8, HNRNPF, CACNA2D3, GNG12-AS1, GSPT1, NANOG, GNG5, AKT3, PRP4K,
ZNF609, AMOTL1, CPNE8, BCAM, KRT7, ENSG00000234699, AL450345.1, RNPEPL1, GNPNAT1, PON2, MIR4314, SYNPO2, SPON2, ENSG00000242206, NTN3, TLR4, TMEM63B, BRSK2, SIGLEC5, ENSG00000234624, LINC02361, POGLUT3, RNF212, CTAGE1, OSBPL9,
AL035078.3, QARS1, RAET1G, HSPE1, RIPOR3, CACNA1E, HEATR5A-DT, ENSG00000243225, B4GALT5, DMAC2, SPR, CDH1, AL360012.1, PHYH, RN7SKP125, ENSG00000248511, CENPM, LRSAM1, C1QTNF8, STRADA, RMDN3, ZDHHC21, GOPC, RNU6-56P, UBL3,
GAS2, ARL6IP6, FKBP1B, LOC124904535, PDXDC1, RUNDC3B, ENSG00000253320, CACNA2D4, ADH5P2, LOC105373411, PIK3R4, ARMC8, ASH1L, ZBED3, RBMS2, ZNF407-AS1, KRT1, ENSG00000254348, COX15, NINJ2, ENSG00000265257, ANKRD13B, CCHCR1, NECAB1, ENSG00000268751,
RFX1, PPIP5K2, HMGB1, FAM120B, AC005229.4, GAL3ST4, ENSG00000234678, ARMCX2, LCNL1, REPS2, ENSG00000223836, TDRD3, AHDC1, ENSG00000235813, BRI3, GNG3, BEX5, CCDC142, BBX, SMAD5, HLA-J, COL6A1, SBK1, ENSG00000235822, ENSG00000235943,
MYO15B, NECTIN3, GAS7, FBN2, LUC7L2, IL22RA1, AC003102.1, ENSG00000261522, LATS1, AL033381.2, LINC00408, GNL3, KCNK7, TATDN2, ENSG00000279584, MIR1-1HG, NCF4, CDK1, TULP3, TOMM40L, ARRDC5, BAZ1A-AS1, PPP3R1, ENSG00000258754, ENSG00000229442,
CORO2A, REV3L, FBLN1, ENSG00000133808, CCSAP, AL669970.2, CNTRL, ENSG00000181222, FTL, SEMA5A, LINC01426, SMIM29-AS1, ENSG00000252200, PTGR1, FOXJ2, AGFG1, ENSG00000228683, MOB3C, WDR47, RPS15AP15, DDX11L5, GPR78, P2RX2, TMED2, DOK1,
CELF4, AC090844.2, LINC02166, ENSG00000229834, VPS29, ENSG00000251624, TMEM54, EIF4G2, SZRD1, GAGE13, PELI1, OCM2, TIPRL, KLHL27, EPB41L4A, UQCC2, ZNF575, RORB, ENSG00000255872, TBCD, PNPLA8, TCF4, MMP17, MIR6509, ZNF558,
ZNF704, PYCR2, AMOTL2, SLC8A1, CAMK1D, RGS10, CALCR, AL391001.1, ALAD, LTO1, CALCOCO1, BCL11B, ELN, LINC01168, ENSG00000229172, SCYL2P1, DNAL1, AL031772.1, RNA5SP498, SQLE-DT, MNS1, CBLB, ENSG00000283602, COPS9, RACGAP1,
POLG, AP001476.1, PTGES2-DT, AACS, RNVU1-2A, GPR149, ATP2A1-AS1, ENSG00000218809, RAPGEF5, LNCATV, WIPF3, LHCGR, NUCB1, SLC26A7, LRRC36, LRRN1, ARMC9, CNN1, ATG10, GRIK5, RCE1, AC099343.2, PLIN2, ENSG00000253383, CCDC110,
AC127024.3, RN7SKP254, NEURL1B, AC084018.2, RPL7AP17, GCNT2, PITPNM1, AP005137.2, ZNF326, TEX26-AS1, YWHAH, DTNBP1, AC099066.1, AC096649.1, PDGFA, ABI1, ENSG00000248531, TMEM68, DACT1, HAPLN4, AC015936.2, NTNG1, GMDS, TMEM91, RDH10,
AL645608.8, CCSER2, ENSG00000251151, PMEPA1, ADGRE2, ASXL3, AP003355.2, MAP3K15, POU3F1, EGLN3, RRAGC-DT, ATP6V1B1-AS1, TMEM263-DT, AC005519.1, NFATC1, CLP1, AC100791.1, IGSF8, CDH4, RNF130, COMMD7, DIAPH1, ENSG00000260410, AL133457.1, RNA5SP207,
EYA4, VIRMA-DT, CYP2R1, CRACR2B, CLUH, ENSG00000230084, ENSG00000256725, FBXL14, PYM1, CSHL1, LYRM9, SLC15A3, VPS13A, ENSG00000233929, FILIP1, OGFOD1, NUP37, PLA2G1B, ZBTB41, ENSG00000237864, OR7K1P, ENSG00000272139, TMEM196, TRAJ2, DNAJB11,
PPP2R2C, CTNNA2, APOBEC4, NUCB1-AS1, AC004471.1, STX3, GIPC3, IARS2, LINC01271, ENSG00000277511, TTC16, HOTAIRM1, IKZF3, MCM5, RANBP9, TBX22, CCER2, TMEM164, COQ8A, RPL12, CCNI, ADAP1, AC012413.1, AC083880.1, MMP24OS,
EMP3, PRAME, CYP46A1, AC090826.2, FEZF1, MMP16, CAV2-DT, RHOQ, AC011445.2, IL17RB, KAT8, ENSG00000248930, ENSG00000245156, MYO9B, IFT54, ENSG00000250159, ARHGEF11, ENSG00000263370, MRPL18, LINC01893, S1PR5, LATS2, XRRA1, PTEN, BOD1,
AC018904.2, KAZALD1, RAMP1, ZDHHC3, S100A3, ENSG00000247317, WDR74, SESN2, ENSG00000182257, SPMIP3P1, FXYD3, BNC2, TEC, SUGT1-DT, ZNF503-AS2, ENSG00000264300, HSPB1, ASPRV1, FOSL2, GGACT, KLF10, MOCOS, CRYZL1, NMNAT2, DPY19L3,
GFI1B, ENSG00000235522, URGCP, ENSG00000253665, MGST2, TEKT2, TAPBPL, ENSG00000257327, SRRM3, CDH24, CACNA2D2, CENPU, KLHDC7A, CBY1, LEKR1, PTPRD-DT, SPNS3, ZNF513, LINC01970, ZEB1, BRAF, GAD1, CNTLN, MYH7B, RNA5SP420,
ST6GALNAC3, ENSG00000257402, ENSG00000225969, EIF2B4, SMARCA2, CRLF2, STK32A, FAM161A, BBS4, PLXNC1, ROCK2, ALS2CL, ADAM22, MUL1, ULK1, ZNF746, AL008638.3, ENSG00000237249, PDE7A, SCN7A, AC022726.1, ALDH3A2, ENSG00000258578, ENSG00000272086, LAMP2,
ENSG00000215873, ENSG00000257839, ULK3, INTS6L, SHISAL2B, CASP6, FBXL8, FUT4, EPHX1, AC114956.3, CNOT3, CTPS1, GMPPA, VINAC1P, RFX7, DMRT3, RPLP0P2, PRRT2, RNASEK, SLC35C1, SELENOM, XXYLT1, TTC21B, AL133481.1, DRG2,
AL049840.3, HS6ST1, UBE2Z, SLC1A5, DACH1, SEPTIN9, CALR, SLC28A1, E2F5, CNN3, KCNQ3, ZIC2, LRRTM1, USP4, SCML2, DYNC1LI2, L1CAM, MIDEAS, EFCAB14-AS1, EPN2, ENSG00000280229, TDRKH, KATNAL1, SLC35B2, GFPT2,
FAM135A-AS1, ENSG00000265126, AMN, BCAS3, MPP3, ATP5MC1, ZNF511-PRAP1, LINC01558, TDRD7, GSTA4, ENSG00000267530, HSD11B1L, ITGA7, ADK, TRUB2, DPEP1, GDI2, PAX7, CSK, ENSG00000228015, AC087393.2, ENSG00000227803, PARL, AP000821.1, HSD17B11,
RAB34, ZNF608, ENSG00000227713, APTX, ENSG00000233211, FHOD3, SSBP2, PNPLA6, ENSG00000233008, ARRB1, CCR3, CUL4B, ADAMTS19, TRIP10, CMIP, RPS6KB1, MXI1, HNRNPA2B1, CUL4A, FGD1, AL807757.2, NID2, RPS18P3, NAP1L5, COL9A1,
TEAD4, SNRPD1, QRFPR, ALDH9A1, SNORD48, AC073517.1, ENSG00000271134, PRCP, BAIAP2, SIRAL2, ZNF674-AS1, CERCAM, SHROOM1, ENSG00000275948, COQ3, LINC01726, ENSG00000267340, LOC105370047, ZNF683, BRPF1, PIP4P2, BPI, POFUT3, PIWIL1, HM13-AS1,
CCDC38, PROSER2, ENSG00000217801, ENSG00000261553, CHCHD10, CXXC4, ENSG00000272894, PSMC6, DNAJA2, ARHGAP5, ST6GAL1, ULBP1, ACKR1, AL079343.1, IKZF1, FOXK1, UBQLN2, P3H2, AL031275.1, RNA5SP334, LINC01611, SYVN1, ENSG00000259753, CPD, ADARB2,
CTU1, EDIL3-DT, TM6SF1, NR2F1, ENSG00000214330, FUT9, ZNF391, PPP3CA-DT, CDC25A, APOL3, FOXP1, ENSG00000277524, WLS, FXR2, ENSG00000276538, ABCG1, ATP23, FNIP1, EIF4E3, AQP6, GPRIN1, BICC1, CTDSPL, ENSG00000235647, LOC105371240,
MFGE8, ENSG00000229666, UBXN2A, CRY1, LOC101928924, OTOF, ARMCX6, LEF1-AS1, IDH3A, VPS45, RNU6-777P, TNNT1, TRBC2, ENSG00000260641, HOXD3, LOXL2-AS1, MRPL40, MED12, IGLV3-22, AC113391.2, GNL1, RCAN3, RNF13, MIR507, ENSG00000279583,
ENSG00000240050, ACAA2, TMPRSS6, ARHGAP32, SYT8, ALKBH3-AS1, DHTKD1, SNHG33, SSBP1, CCDC186, ENSG00000260924, DNMBP, TOX3, SLC9B1, AC113347.4, PCGF6, RNU6-993P, ANKRD24, BICDL1, PLCXD1, SAMD8, AC092807.2, ACTL6A, DOK4, SOX6,
FERMT3, ENSG00000218483, LOC101927259, COG8, TWF1, SFRP4, PLAC1, C16orf95, PCOLCE, MIR17HG, ZC4H2, CCDC181, ENSG00000233410, LRCH1, ENSG00000271443, RNA5SP416, ENSG00000229862, AC022778.1, FXR1, LDHBP3, EIF2S3, DSE, ENSG00000234896, SLAIN2, MIR4699,
B3GLCT, ARHGAP17, MGAT4A, VAV1, GPRC5C, CEMIP, KRT10, AMOT, ENSG00000272078, PET117, SRRM1, SPRY1, ZBTB11-AS1, EIF5, ALX4, CNOT2, ANO9, AQP4, CLVS1, AIRIM, LOC105377329, ENSG00000236936, DUSP16, NR2E3, DRC4,
EEF2, ENSG00000205622, SYNGR4, AKAP7, LOC107984827, NRDE2, CACNA2D1, DIXDC1, MEIS3, JADE2, RPL21P78, P4HA1, COMMD8, ATXN2, ENSG00000283186, LOC107986453, MIR4433B, LUM, CTSE, ARHGAP40, MTMR12, CSDC2, AC108472.1, LONRF3, SIGLEC14,
TTF2, LINC02069, EFNA1, TMEM221, RNU6-570P, RBPJ, OR14K1, AP5Z1, SPX, MACROH2A1, AC007637.1, JAG2, ENSG00000280143, SH3KBP1, LDLRAD4-AS1, MAP3K4, ENSG00000249692, E2F7, ZYG11A, EXOC4, COL25A1, FAM167B, ENSG00000261047, HOXD11, MIR9-1HG,
NRSN2, ENSG00000223867, WHRN, NXT2, SPTBN2, PPARD, HADH, LIMD2, ENSG00000226419, LFNG, RPL22P19, TRAJ61, INTU, SLAMF8, CD5, ENSG00000243016, ILF2, DNA2, SLC12A9, MZT1, RAB27B, TBXA2R, ENSG00000227077, SS18, ENSG00000238254,
NKRF, APP, SLCO2B1, LENG1, MCOLN1, ENSG00000234193, BRIP1, CROCC2, HOXA1, MIR4300HG, IRAK4, C11orf86, RNASE11, ZNF767P, ENSG00000279694, NUCB2, PLCB2, WSCD2, ENSG00000229485, ATP8B1, HLA-DRA, CORO1C, KLHL22, LPAR4, ENSG00000275871,
NUCLEOLIN, GRB2, LOC283038, TGM1, RCCD1, ENSG00000274020, MIR4736, SLC75A1, AC106886.3, ANXA11, ANP32E, WNK2, AC092675.2, ZFP36L2, PDE3A, CSRP2, MYL3, MIR4466, GLI1, POU3F2, TMEM59, AL360013.2, RNU6ATAC, SIDT1, PNPLA2,
ENSG00000279140, IGFL2, MARS1, MIR877, SLC41A3-AS1, AC099542.1, AL020997.2, PSD4, KIF26B-AS1, APH1B, PRDM16, ENSG00000225513, ARFGEF1-DT, NCKIPSD, SLC10A4, SLC31A2, ZFAND3-DT, PSMD11, BLTP3B, DCTN5, ENSG00000228798, RND3, SMAD4, SS18L2, MAPKAPK2,
CDK2, AC027279.1, MPND, CABP1, CYP2A7, ANP32B, PLA2G2F, INTS3, MAGEA11, PALM2AKAP2, MIR34B, CREG2, RASGEF1B, ENSG00000253364, GSK3B-DT, ENSG00000231466, MAGI2-AS3, RPS15AP18, LETM2, LINC03227, ENSG00000188365, USP53, DPP3, IFT140, KCNS2,
SETBP1, RPL3, ENSG00000228956, NYAP2, PCDH7, SPANXB1, MIR5787, AVEN, RPS26P48, PAIP2, RREB1, CNTN2, LSS, LOC105369167, ITM2A, MAP4, NR2F2, NME2, ENSG00000151067, ERICH5, AC092134.1, CDK13, PTAR1, IRGC, BACH2,
COX6A1, CTBP2, ENSG00000224988, MIR5700, UPF1, LINC01827, HSPA12A-AS1, ENSG00000159216, CARS1, KANSL2, HK3, FLNC, THRAP3P3, ENSG00000250721, ENSG00000250140, FAM9C, CATIP, HMGB3, ARHGAP22, FRA10AC1, AC138466.3, DPCD, EHMT1, RNU4-9P, PFKM,
HYCC1, AC145285.6, GLI4, ZMAT4, PLG, RNU6-1160P, PLEC, COBLL1, CFAP69, NFIL3, FOXO4, TCHP, ENSG00000230530, KBTBD8, AC012366.1, EMCN, INPP5D, CDH5, MRPS7, SLC22A8, SNORD82, CPSF6, MC1R, DEPDC4, COTL1,
AL583810.2, CDCA5, DBF4B, STAT3, PLPP5, ITGB3, ENSG00000270764, POFUT2, B9D1, MIR7155, HOXA9, CYTH1, JARID2, KDELR3, ESAM, AC009930.1, AC025287.2, TCF25, OBSCN-AS1, AP3S1, TMEM40, MIR548X, AL354824.1, FXYD1, ID2-AS1,
H4C11, H4C8, ACOT7, NSUN4, ENSG00000250850, ENSG00000279233, KCNIP3, TMSB4X, SLC5A10, RYR3, NPAS2, MIR4292, CLEC11A, YTHDC2, LMNB1, AC024610.2, TUNAR, NSMAF, FAAP24, GAA, NIBAN2, SYNJ2, ACHE, GAR1-DT, KLC2,
ENSG00000248702, EMB, ENSG00000249679, KCNJ4, ABLIM2, ANKRD16, GABBR1, AL353708.3, TNK2, ENO4, TLL2, ENSG00000231561, CCNDBP1, PIN1, MYO18A, MIR3202-1, MYBBP1A, RUFY3, CFAP410, AL392083.1, PITPNC1, SETDB1, HOXA-AS3, FAIM, FRMPD1,
ENSG00000234159, MIR4458HG, ENSG00000279716, AC012560.1, DENND2C, DMPK, LGALS8, RAB13, SAXO4, PHF19, ENSG00000214161, HBP1, PTX4, ENSG00000213526, PCDHGA8, RAD21-AS1, KIAA1586, MGST3, PYGO2, AC132217.1, XPO4, NYAP1, CRIPTO, ENSG00000272721, ENSG00000245322,
DOCK7-DT, LINC02524, DNM1L, CCDC9, HMGB1P19, OSER1, AC007656.2, CUL7, TMBIM1, HPGD, LOC124900490, TRIM36, NUP50, COX20, WDR70, NT5DC4, SPATA6, HLA-F-AS1, GUSB, ARHGAP19, SERPINH1, TRMT112, ENSG00000244932, TARDBP, ABCG4,
PANK4, PRR16, PITX2, ACKR3, ATXN7L3, COL14A1, ANP32A, TOX2, GSTM5, GPCPD1, PABPC4L, SLC16A4, CPT1B, JARID2-AS1, CBARP, PLA2R1, AL162400.1, SH2B2, LRRC75B, CRYBG3, PRELID3A, C2orf42, ENSG00000242242, RAI2, MED15,
CU639417.3, BLTP2, ENSG00000226068, GOT1-DT, ANXA3, TTLL1, HEXB, PAX2, EMX1, ENSG00000264488, PPP1R18, IL1RAPL2, KCNV1, HOXA2, NPAS3, GNAI1, ENSG00000239332, NFYC, PTPRG, NFKBIL1, TRPM4, AC026954.3, RCN2, ADGRF3, RTL5,
ENSG00000223006, ZNF736, CEP43, ENSG00000272145, VKORC1L1, OSBPL5, RNU1-112P, TLK1, PRSS16, VLDLR-AS1, ENSG00000196605, VAMP8, SULF2, FP565171.1, COPS6, AL356019.1, ANKRD11, MCOLN2, ENSG00000246851, B4GAT1-DT, ENSG00000229162, FAM81A, UBOX5, EIF3J, ENSG00000249129,
NDUFB3, U2SURP-AS1, CLEC20A, RFK, RNVU1-22, MAN2A2, TLE1-DT, WDFY3-AS1, CHMP3, SPHK2, AGO3, RPS15AP11, KCNAB3, AC132872.3, TMEM217, GRIN1, TMEM117, DPY19L2P3, IL11, ENSG00000280266, LINC00629, LOC100419977, NT5DC2, IQGAP2, LSP1,
OTX2P2, PRPF40B, ZFP69B, NEMP2-DT, AP001267.2, NOL9, INTS8, LIPH, PAIP1, ENSG00000258086, TBC1D12, SCAMP1, NRG3, VAT1, GGCTP1, AL137220.1, SLMAP, ENSG00000228801, THBD, LCN6, ITGAL, ENSG00000255236, GPRC5B, ABCC11, FAM53A,
PFKFB3, SETD1B, KLF3, BCL2L2-PABPN1, DSG2, KBTBD11-AS1, ENSG00000244036, ZMAT1, MIR183, MTND5P34, ARHGAP29-AS1, SND1, TSHZ2, DHFR, AOC1, LRRC37A17P, CHKA, PLEKHG4B, LHFPL6, ENPP7, ENSG00000236208, RPL36A-HNRNPH2, MPDZ, SRSF8, LOC107985020,
GXYLT1, PTPRZ1, SPP1, TALDO1, LEPROTL1, RFPL2, RAP2C-AS1, CDKN2C, UPF3B, CAMK2D, GPN3, RNF123, CYP26A1, MROH6, C19orf47, KLF6, ENSG00000179141, ANKS1B, ICA1L, XNDC1N, ZCCHC24, PTP4A3, NDUFAF1, CKAP2L, GRIP1,
SRF, NXPH3, Z97653.1, ADAMTS5, MAP4K1, RDH13, NOL4L, CCDC112, NAB2, GALNT12, CSF3R, CLLU1-AS1, AL158151.3, ENSG00000234685, ENSG00000243766, AC241644.1, POFUT4, ENSG00000227141, NXN, ENSG00000274934, KLHL21, RPS6P10, ERCC2, ENSG00000235501, IDH1-AS1,
ENSG00000253633, RP9, ENSG00000197182, ENSG00000246889, CAPS2, TSPAN17, TOP3B, BICRA, COL24A1, SMAD3, CSNK1G2, PSAT1, ENSG00000225762, SPEF2, QKI, PRDM15, LINC01145, CCN1, UNC119, C17orf75, LRFN5, ENSG00000232554, GSTA1, ENPP7P7, AC020908.2,
TXNRD1, CTAGE7P, PTPRN2, TCP11L1, CREB3L3, HOXB3, ENSG00000234571, SNORD12C, TM4SF4, APRT, OLFML2B, CCP110, CSF2RB, GS1-24F4.2, AC016027.3, ENSG00000272661, OTOP1P1, MCTP1, RPRML, ENSG00000261442, KIF1B, SUGT1P2, TARS1, ENSG00000231170, CALY,
THTPA, CRB2, ENSG00000228295, SMG6, KRT9, TIPIN, NBR1, TNFSF13, GRIN2D, CARS2, RPL23AP21, MAN2B2, AC027018.1, ATP11A, MB, EPHA8, AC087521.3, DNAJC21, COL12A1, BCRP2, ENSG00000234332, MICALL1, DTX1, LOC101929269, PTH2R,
NALF2, NPNT, SLA, ADCY3, AL360267.1, GPR153, STRA6, ENSG00000229276, ACBD4, MKRN1, VPS16, PTPN23, NRSN2-AS1, ENSG00000253477, ARAP1, ENSG00000273015, HELZ, ELK4, PCBP2-OT1, MT1X, ENSG00000228056, ZHX1-C8orf76, MIR124-1HG, AP2S1, SKAP1-AS2,
ENSG00000263107, MAPKBP1, FGF10-AS1, ENSG00000257341, ENSG00000276100, ENSG00000232879, PRXL2C, GATA3, ZDHHC11, ANO6, AC026401.2, MSX2, NME9, ENSG00000272524, MTMR10, AC073508.3, CYP1B1, RNU7-194P, WIPI1, ENSG00000184414, CDH11, ENSG00000225263, STAP1, ASGR1, CEP250,
FADD, PIAS3, MIR1244-2, FAM178B, IRF2, COL3A1, ENSG00000258658, ENSG00000230500, LINC02172, ID3, FBXO11, ACTR5, SYT3, CRYBB3, FBXO34-AS1, NEK9, ARHGAP4, TMEM150C, BCL11A, ARL5C, BX539320.1, USP44, RNU6-700P, AC008572.1, GALK1,
PAGE2B, AC006449.6, RNVU1-27, RN7SKP11, GEM, ENSG00000228134, RBM3, ENSG00000196295, AC074344.2, PEAR1, RAD23B, AC027307.1, ENSG00000234406, TANK, TTLL7, SRD5A3, AFG3L2, ITGA9-AS1, VGF, ENSG00000120341, POLD1, NTHL1, PDE9A, ENSG00000268173, FBXO2,
PARPBP, RPA1, RNA5SP85, BAG2, KCNN2, KMT2D, ENSG00000238286, ARID5B, TMEM183A, ENSG00000226096, ARID1B, PLXNB2, ANKRD52, ENSG00000226767, CYB561D1, NBPF3, CACNG2, CLCNKA, SCNN1G, ENSG00000235151, ZNF710, TOX-DT, MIR7152, TRPC3, CREB1,
HLF, ENSG00000275157, RNA5SP44, PPP4R3B-DT, NCOR2, TMEM115, OBSCN, AC116351.2, MIR4796, ACVR1C, DKK1, PFAS, ELOVL6, ENSG00000177770, YBX1, LINC02280, AMDHD2, SHMT1, FSCN2, HAUS2, ENSG00000261714, ENSG00000254812, H1-0, LINC00640, KLHL20,
TBC1D10B, APOBEC3F, ENSG00000282827, AC106892.1, CNGB1, CHST1, NIPAL2, ENSG00000281899, TRIM13, PAX8-AS1, MUTYH, MLLT6, NME1-NME2, MYO9A, RALGAPA2, ACTN2, GCSAML, ADAMTS9, HMGN3-AS1, GTPBP3, MSN, SCRG1, RSBN1, KPNA4P1, TFAP2C,
ENSG00000264589, AGPAT4, ARF1, TFR2, RNU6-236P, ENSG00000275929, FRZB, LGR6, KLHDC4, ENSG00000220804, AC079610.1, BTBD1, SLC9B2, AL512791.1, WFDC21P, ENSG00000279093, HSP90AA1, AL358473.1, ENSG00000124593, IL18BP, EML1, EXOC8, ENSG00000277994, CCDC9B, ROSSALIND,
ZNF697, AC091564.2, ENSG00000254111, CARMIL1, TPSAB1, MTIF3, CSF1, PTP4A2, PAPSS1, ADGRL3, FABP3, ANLN, ENSG00000231706, AL136099.1, RN7SL492P, CBFA2T3, PAQR4, BAIAP2L2, ENSG00000230789, ENSG00000254454, PCAT19, ENSG00000226693, ECI2, DNAJC4, AL136376.1,
FOXA2, TSPAN10, RPL22, PACC1, CBFA2T2, MT4, CSGALNACT1, CRHR2, ENSG00000253882, ANKRD1, SOSTDC1, ELMOD3, PXN, STIMATE-MUSTN1, HOMER1, ENSG00000283485, RNU6-140P, ENSG00000279448, DAXX, HS3ST3A1, DRP2, STAG3, RBM24, ENSG00000239911, AL731577.2,
IST1, KRT5, TSPAN13, PSORS1C2, ITGA11, AC021188.1, PRDM16-DT, COL9A3, DCAF5, PITX1, ENSG00000164053, LINC02210, AC092138.2, RPS6P26, ENSG00000224963, COMT, C18orf54, ISL2, ZHX1, MIR1258, NANOS3, PRELID2, AL137060.3, TLE2, ENSG00000280042,
RFX4, INPP1, BID, C2CD2, KATNB1, ZFC3H1, POMGNT1, ENSG00000244649, ATG5, ADD3-AS1, KCNB1, WNT9B, ENSG00000237987, SPOP, SUGT1, SLC25A44, C19orf81, ENSG00000250339, MFF-DT, TOB1-AS1, SCLT1, DLC1, GSTM4, PBX2, RET,
ENSG00000238285, RNU6-741P, HOXC9, MIR106AHG, HLX, TMEM14C, TBCC, FXYD6-FXYD2, GARIN4, SRP9, NT5C1A, FBF1, ARAP3, MVK, SCTR, TMEM87B, ENSG00000232600, CNTROB, CYKILR, PTCH1, ACSL6, YBEY, ENSG00000265451, LRRC61, IGLL3P,
UQCC5, SLC11A2, RCAN1, AL592494.2, OSBPL10, INTS5, AC078851.1, RPL15, AR, ENSG00000274798, NRXN2, MIR6765, ZNF280C, ZFX-AS1, ENSG00000227438, LINC01198, AKAP6, DTWD1, PAQR9, DNPEP-AS1, NDUFV2, FOXK2, EHD3, HOXA6, TRAPPC3,
AC100793.2, SPTBN1, CDK6, OLFM3, RBM43, NPIPB2, FAHD1, CORO1A, EPB41L4A-DT, ENSG00000261458, LRRC8E, SPMIP4, ENSG00000253720, CRYBG2, TPRX2, ANXA4, BRD2, ACY3, ENSG00000229390, PELP1-DT, SLC12A8, SHISAL1, ENSG00000279581, ENSG00000228174, AFF1,
SLC25A14, LINC01258, AC106028.2, HERC5, ENSG00000234767, SLC4A1AP, AC010551.2, AC110285.6, PKD2L2, USP27X, HSPB7, SAP30L-AS1, UMODL1, PLEKHB1, ENSG00000250654, MIR548AJ2, ENO3, RHOJ, HEY1, PEX2, UFL1, UGCG, DDAH2, PGM5, LINC01339,
HLA-DPA1, ENSG00000282501, SCD, LOC101927434, KCNG4, SDSL, KCTD7, LRRTM3, MIR6835, IFT122, MIGA1, ENSG00000254767, ENKUR, NXF1, GCDH, ENSG00000186854, NSMF, JTB, ENSG00000273004, RAD50, INHBB, MIR3939, SPRED2, SEL1L3, LACTBL1,
TLCD5, THUMPD3-AS1, FAM78A, SMAP1, B4GALNT3, DLX1, MYOD1, AP3M1, AL021878.2, PDE4D, RAET1E, GOLGA7B, PIPSL, ENSG00000273062, GBA1LP, INVS, AC092168.1, HECTD2, RPL26P20, RNU7-30P, ZFHX2, LRRK1, RPS27P30, HDAC10, PLPPR3,
AL390816.2, BASP1-AS1, TRAF6, DNAJC11, EIF4ENIF1, LOC124904544, ARHGAP33, DCXR, ENSG00000279764, INO80B, C9orf43, DCAF16, RAB3C, Z95114.4, LHX6, KCNMA1, ENSG00000232497, VWA1, APOBEC3B, MIR3613, MTRES1, ENSG00000224367, FMN2, ENSG00000271538, FBXL5,
MARCHF4, RPS19BP1, MIR6825, SFTPB, ARPC1B, AL353803.4, VHL, KCNJ8, CREB3L1, AP001596.1, AL160411.1, TTC9-DT, ENSG00000249112, MBTPS2, TTC3, AL161937.1, ENSG00000251209, COPS3, LINC02076, MYCBPAP, HSDL2, TNPO2, SNX10-AS1, TMEM242, PCNPP2,
SLC25A53, AC008154.1, TSC22D1, RBM41, PCMTD2, PRMT1, MAFK, SECTM1, ZNHIT6, RAB40A, AL139022.2, AC018761.2, ENSG00000270447, SPINK5, HSPE1-MOB4, CCDC33, APTR, PIP4P1, TXNL1, LOC124902694, ENSG00000206828, VWF, ELP2, RPL17P39, EGR2,
ENSG00000270069, TSC22D4, GTF2H1, CAMK2B, LOC105373496, RN7SL619P, PLXND1, ENSG00000239293, CPNE2, SLIT2, SLC7A6, TAC3, AC034102.6, EMC4, EIF1AD, CENPP, STK25, PRICKLE2-AS3, AC148476.1, USP24, MIR5188, ENSG00000225427, ENSG00000259319, SPAG9, PPP1R35-AS1,
H2AZ2-DT, SEPTIN8, SYNE1, RMND5B, HERC1, GTF2IRD1, P2RY6, ENSG00000234233, FRG1HP, ENSG00000269469, RN7SL827P, IFI27L2, ENSG00000227589, ENSG00000280233, FXN, MINDY2-DT, ART5, SERF2, ZMIZ1-AS1, HIF3A, ARHGAP24, CFAP43, PBRM1, CTSC, PNMT,
EFEMP1, NDFIP2, ATP5F1B, PDLIM7, CELF5, ULBP2, ZBTB11, SLC39A4, DLG5, CP, LPAR1, RNVU1-21, WDR6, LTAP1, PLEKHG4, BCORL1, LOC124900481, ENSG00000239453, MAST1, CPNE5, DTNB, PLAU, CALCOCO2, ENSG00000224334, KLF14,
LINC02800, KIZ, UBE2O, EVX1-AS, PTPRVP, VEZF1, IGFL4, ENSG00000215878, KLHL2, CPLX2, SLC25A6, SORL1, DENND5A, NABP1, ARHGEF28P1, CCT8L1P, ACADL, KAZALD1-DT, LOC102723670, TIMM44, TSHZ3, SLC9A9, MTURN, SVOPL, LINC00933,
AC108134.3, PRRC2C, AL161638.2, AL359764.1, ENSG00000275468, SIX5, LOC101929494, MAPKAPK5-AS1, LINC01972, AC010247.2, IDE, LOC124904701, ENG, HMGCR, SART1, PIGP, AL033528.2, ENSG00000271888, IGHG3, SNRNP40, HNRNPLL, NTN1, TTLL10, AC026780.1, PYROXD2,
CLK2, PYGM, SLC35D2, DNAJB9, LAMC1, WIPF2, EEDP1, ENSG00000280671, NMUR1, LINC02465, CDR2-DT, ENSG00000233246, CSNK1G2-AS1, PREX1, C20orf144, MIR6804, NTRK3, SLF1, CORIN, ATAD5, UBOX5-AS1, NTN5, NCAM1-AS2, TPO, HEG1,
HOXB6, NAV2, WDR24, CD276, SH3GL1, HAND2-AS1, TRABD, MIR378D2HG, CAPRIN2, PDLIM4, MRPS2, EIF4B, CAMTA1, ALDH3B1, RCVRN, ERN1, TBC1D3P6, HAAO, APPL2, SMCO4, ENSG00000236643, LINC00472, ENSG00000261423, SPINT1, BCL2L1,
MTFR1L, MBNL3, ARHGAP44, AP001160.3, AQR, FBXO31, TMEM39A, ENSG00000253669, GATAD2B, FNDC3A, GPSM2, WEE2-AS1, ENSG00000224505, LINC02955, INO80B-WBP1, DNMBP-AS1, ZNF385A, ZBTB7A, GNAI2, AP003555.2, MAP2K1, TCEANC2, DAPK2, STARD6, SLC49A4,
AL162231.2, ENSG00000278050, CIRBP, GRM7, RASSF5, PPP1R36, CTRL, AC016876.3, PINK1, SP1, C3, ERCC6L2, AC078880.1, PKN1, ENSG00000230273, CLN8, CDIP1, PHF21A, REX1BD, IL12A-AS1, ZMIZ2, ELK3, ATP1A3, MDK, ENSG00000257384,
ENSG00000232542, TRIM47, KCNQ1, RNU6-1328P, SLC22A5, AC012506.2, SMOX, ADH7, MPHOSPH8, NALF1, IL4I1, ENSG00000257489, ATP6AP1, AC016526.4, ENSG00000227838, C1QTNF1, POLI, DRAP1, BNIP1, PPP1R16B, ACAD9, AC008667.4, CABLES2, IMPACT, ENSG00000248909,
PRKAB2, KANSL1-AS1, CRLS1, EIF4G3, NDUFA3, CALCRL, UNC80, KRT8P3, CYB561, ACVR2B, GNAS, SH3BGRL, AC009086.2, PELO, MTMR7, ITFG2-AS1, ENSG00000236894, SLC35H1, ACSM3, DARS1-AS1, AP001107.6, GK5, CRTC3, DNAI4, ADAMTS15,
LMBRD2, G3BP2, AC009269.5, ADGRD2, AL450344.3, BCOR, GSEC, CDH18, ENSG00000227946, LOC124902573, ENSG00000271335, PEX13, PTPRH, AL355803.1, PXDC1, CHMP7, POU6F2, PICK1, ENSG00000266149, SLC38A4, NAA16, HBD, ENSG00000273571, SVIP, IFT43,
NKAP, AL606970.1, MLLT3, HSH2D, NPTX1, ENSG00000260778, ENSG00000228288, AC016773.1, AC007608.2, ENSG00000225984, SLC19A1, CDHR3, DYNC2I2, MIR6809, PKNOX2, LOC105369728, SERGEF, CFAP97, TLE6, AP001437.1, CCSER1, FOXD3, SH3TC1, MIR4425, AC010761.5,
ENSG00000254635, AL451085.1, LMNA, SAXO1, ENSG00000250672, SERPINA12, ENSG00000260420, PPP1CA, MCEMP1, PSME3IP1, ENSG00000238045, LSM5, NR4A2, SF3A1, HMGB3P15, MAF, ENSG00000225870, TCEAL5, MTMR9, GTF2A1-AS1, PSG5, CERS2, SRGAP2, CAMKK2, IGLV4-3,
RPA3, HHIP, NPHP3-AS1, COL25A1-DT, C1RL-AS1, CCKBR, ANKRD13D, MICA, TSPAN5, ENSG00000254779, WT1-AS, FRMD4A, GGTLC3, SAG, APPBP2, ENSG00000264289, BECN2, AL357078.1, ENSG00000280027, AL138831.2, E2F1, FOXN3, RAET1K, MIR3659HG, ARHGEF3,
AL133304.3, ENSG00000230718, GALNT10, P4HTM, MYLK, NOVA1, AL121906.2, CARMIL3, SMYD4, KNCN, DUSP15, NKD2, ULBP3, IFFO1, ENSG00000249599, RBPMS-AS1, MIR139, AL035691.1, ZNF266, ICAM4, RNU6ATAC14P, AC009623.2, UBE2Q1, PTPRS, YPEL4,
CHML, ENSG00000266202, RNU6-1228P, TMEFF2, ACOX2, CSRNP1, STAG3L3, HRK, AL136114.1, ENSG00000276758, RHEX, RNU2-17P, HNF4A, NCR3, LENEP, EFNA4-EFNA3, LOC124900350, ENSG00000272789, PPP2R2B, ELF2, MAST4, Vault-3, METTL8, MICAL2, TBC1D16,
RNPS1, MIR769, SCG3, WDR17, OR2AT1P, NPEPPSP1, SMG1P1, S100A10, PRDM6-AS1, MAD1L1, CPE, ENSG00000225591, CRLF3, RUBCNL, SPOCD1, TNRC6C, ENSG00000251396, TOE1, ARHGEF4, PIF1, CEBPA-DT, ERI2, KLK10, ENSG00000282890, AAGAB,
AGFG2, AC022509.4, AC061975.4, ENSG00000213438, ENSG00000258957, DHX32, CACNB3, OR56B1, TNS2-AS1, RERE, LOC101930276, ENSG00000238029, APOBEC3G, EME1, LOC124904072, PIK3CD, MTPAP, ENSG00000259827, AC005779.2, GABRB2, BZW1, AC092468.1, ZNF764, AL031665.2, AC087399.1,
ABCF2, LINC03100, ENSG00000275206, TMEM237, WDR36, ARHGAP27, ATF7IP2, PCSK6, MAML3, EPHA5-AS1, AC092117.1, LOC124904890, LINC01978, DDX59, DNAJB8, SSH3, FXYD6, AGBL5-AS1, ENSG00000270598, HDHD3, MAGI2, RNA5SP491, ESPL1, ENSG00000254677, PPP1R3F,
SEC14L6, GLP2R, NAA40, KRT77, RASGRP3, ANO3, SLC2A10, ZSCAN9, P2RX5, GMPR2, P3H1, RN7SL668P, AP5S1, WDR31, USP2, THAP5, SCAND3, ENSG00000237276, MED11, LOC100506911, KIF21B, REPS1, LZTS3, ENSG00000236021, PRANCR,
CZIB, MYRF-AS1, NIFK, HLA-G, SFMBT2, AC010729.2, SLC35B4, RNF216, DENND3, ENSG00000259286, TRPS1, TBC1D17, TTC23, MAML2, MCF2, TMEM59L, S100A4, RAI14, PRLR, PNPLA7, FHIP1A, ENSG00000241754, AC005355.1, ENSG00000234784, ENSG00000225125,
RNU6-1194P, LBH, ENSG00000271128, NKX6-1, POU2F1, AC005096.1, MYO19, RPL22P3, SRSF11, NHSL2, AC104534.1, BRINP3-DT, C1QTNF6, KAT6B, RN7SL386P, ATP5ME, AP003064.1, LAMTOR5-AS1, KRT8, RALGPS2, PEX12, MLLT10, ENSG00000257289, VAX1, ILDR2,
DHRS4L1, ZNF581, ENSG00000279799, CCNY, ITGB7, LUZP2, TNFAIP3, ENSG00000248235, ZNF268, GSX2, DNPH1, DFFB, ENSG00000257718, FRAS1, AHNAK, ENSG00000175730, DNM1P47, ADGRB2, GPRIN3, LGALS4, ENSG00000239899, NFE2, BCL6, PRKAA2, TMEM44,
KRT73-AS1, IARS1, TSPAN15, ENSG00000257060, TP53BP2, LOC105375070, GPC5, IFI27, HECTD1, AC021733.2, RPL7AP36, GIPC1, AC092422.1, TRABD2B, IGLV1-47, FRG1-DT, RAB40B, AC022966.1, ENSG00000249721, AL353813.1, AC129492.2, ADAT2, TMEM222, SGSM3, ENSG00000267099,
TRPV6, CHAF1A, STEAP2, ENSG00000169084, AC078802.1, PPP1R1B, PDP1, MIR3188, PRKAA1, AC093702.1, AC018511.1, EVA1B, MROH5, GNG5B, ENSG00000248238, DNMT3B, TPSD1, ENSG00000248925, P3H4, PARP9, LRRC4, USP46, SLC8A3, NIT2, AF111169.2,
ENSG00000241464, SDHB, B4GALT2, SLC9A7P1, UBE4B, RELB, CTRC, RNA5SP330, LOC101929021, PRKCSH, SULT1E1, IL5, NECAB3, CKAP5, ENSG00000220130, RASA1, ZNF852, STXBP2, RNA5SP112, CDC73, DNAI1, RPGRIP1, SLC16A8, ENSG00000226036, SRCIN1,
EMSY-DT, GRB7, ENSG00000240429, ZMYND8, DPYSL2, BEND7, ENSG00000218902, RAVER2, PIWIL4, TBC1D1, PROCR, CLIP2, PACS1, ABCD1P2, AP001628.2, MMP1, TMEM35B, NFKBID, TMCO4, AC093484.2, ADAMTSL5, ENSG00000275906, NECTIN2, NAP1L1, AHCYL1,
DCAF17, TMEM52B, MTARC2, MIB1, GALNT7, DPP10, LINC01730, AC002101.1, RSAD1, DNAJC14, ZNF529-AS1, IQCE, ENSG00000232624, AC022509.3, NCAPG2, CCDC126, SP4, SHB, ENSG00000267676, C5orf24, SBK2, NUCKS1, C1RL, C11orf87, SLC25A42,
HR, CLU, STMP1, CARHSP1, ENSG00000229127, SNORD125, ENSG00000271412, RASAL2, PAM, C16orf86, WDSUB1, NLE1, AC084824.4, ERICH1, FZD2, PARP16, ZNF41, DACT3, CTNND1, WNT5A, ENSG00000236969, ANKRD34B, MED23, MIOS, KIAA2013,
ANKRD23, NRN1L, EWSAT1, CIB4, FEZ2, PYHIN1, ENSG00000278665, FUT3, AC106875.2, LINC01549, ATXN2-AS, MYO15A, SETD5, FAM131B-AS2, HPN-AS1, SYP-AS1, LIMS2, AC008056.1, PDZD2, ARHGEF10L, CDC45, C1orf21-DT, KRTAP5-AS1, PIERCE2, TMEM11,
DEXI, RNU6-857P, SNX14, MYO1E, ADAMTSL3, LOC101927093, RARB, TCP10L3, SIPA1L1, ENSG00000224701, KNDC1, PHF1, INPP5J, ETV5, RAB6A, RN7SKP62
